positive regulation of blood vessel endothelial cell migration (GO:0043536)
Mus musculus, miEAA, GO Annotations indirect mature

microRNAs (142):
mmu-let-7b-5p, mmu-let-7e-5p, mmu-miR-101a-3p, mmu-miR-101b-3p, mmu-miR-106a-5p, mmu-miR-107-3p, mmu-miR-1187, mmu-miR-1192, mmu-miR-1197-3p, mmu-miR-1198-5p, mmu-miR-122-5p, mmu-miR-124-3p, mmu-miR-125b-5p, mmu-miR-126a-3p, mmu-miR-129-1-3p, mmu-miR-129-2-3p, mmu-miR-129-5p, mmu-miR-1298-5p, mmu-miR-130b-3p, mmu-miR-133a-3p, mmu-miR-135a-2-3p, mmu-miR-138-5p, mmu-miR-141-3p, mmu-miR-142a-3p, mmu-miR-144-3p,
mmu-miR-146a-5p, mmu-miR-146b-5p, mmu-miR-148a-3p, mmu-miR-148b-3p, mmu-miR-149-5p, mmu-miR-150-5p, mmu-miR-152-3p, mmu-miR-155-5p, mmu-miR-15a-5p, mmu-miR-16-5p, mmu-miR-17-3p, mmu-miR-17-5p, mmu-miR-181a-5p, mmu-miR-181b-5p, mmu-miR-182-5p, mmu-miR-186-5p, mmu-miR-1896, mmu-miR-18a-5p, mmu-miR-195a-5p, mmu-miR-1960, mmu-miR-199a-3p, mmu-miR-199a-5p, mmu-miR-19b-3p, mmu-miR-1a-3p, mmu-miR-200a-3p,
mmu-miR-204-5p, mmu-miR-20a-5p, mmu-miR-20b-5p, mmu-miR-210-3p, mmu-miR-212-3p, mmu-miR-214-3p, mmu-miR-216a-5p, mmu-miR-216b-5p, mmu-miR-217-5p, mmu-miR-21a-5p, mmu-miR-22-3p, mmu-miR-222-3p, mmu-miR-223-3p, mmu-miR-24-3p, mmu-miR-26a-5p, mmu-miR-26b-5p, mmu-miR-290a-5p, mmu-miR-292a-5p, mmu-miR-297b-3p, mmu-miR-298-5p, mmu-miR-29a-3p, mmu-miR-29b-1-5p, mmu-miR-29b-2-5p, mmu-miR-29b-3p, mmu-miR-29c-3p,
mmu-miR-301b-3p, mmu-miR-3064-5p, mmu-miR-3065-5p, mmu-miR-3071-5p, mmu-miR-3085-3p, mmu-miR-3086-3p, mmu-miR-3090-5p, mmu-miR-3093-5p, mmu-miR-30e-5p, mmu-miR-31-5p, mmu-miR-3104-3p, mmu-miR-326-3p, mmu-miR-329-3p, mmu-miR-340-5p, mmu-miR-342-3p, mmu-miR-342-5p, mmu-miR-344f-5p, mmu-miR-346-3p, mmu-miR-34a-5p, mmu-miR-34b-5p, mmu-miR-362-3p, mmu-miR-362-5p, mmu-miR-381-3p, mmu-miR-425-5p, mmu-miR-448-3p,
mmu-miR-450b-5p, mmu-miR-451a, mmu-miR-466a-3p, mmu-miR-466a-5p, mmu-miR-466d-3p, mmu-miR-466d-5p, mmu-miR-466e-3p, mmu-miR-466e-5p, mmu-miR-466f-3p, mmu-miR-466h-5p, mmu-miR-466i-3p, mmu-miR-466i-5p, mmu-miR-466j, mmu-miR-466k, mmu-miR-466l-5p, mmu-miR-466m-5p, mmu-miR-466n-3p, mmu-miR-466n-5p, mmu-miR-466p-5p, mmu-miR-467g, mmu-miR-494-3p, mmu-miR-495-3p, mmu-miR-499-5p, mmu-miR-5101, mmu-miR-511-3p,
mmu-miR-539-3p, mmu-miR-541-5p, mmu-miR-592-5p, mmu-miR-615-5p, mmu-miR-669f-3p, mmu-miR-669i, mmu-miR-669j, mmu-miR-669m-3p, mmu-miR-669m-5p, mmu-miR-669n, mmu-miR-690, mmu-miR-709, mmu-miR-741-3p, mmu-miR-7a-5p, mmu-miR-7b-5p, mmu-miR-9-5p, mmu-miR-93-5p
